Set: TG(22:1(13Z)/22:4(7Z,10Z,13Z,16Z)/22:6(4Z,7Z,10Z,13Z,16Z,19Z))
Species: Homo sapiens
Database: Harmonizome dataset HMDB Metabolites of Enzymes
Link: http://www.hmdb.ca/metabolites/HMDB51780
Set type: metabolite
Association: protein-metabolite associations by manual literature curation
Measurement: association by literature curation

Genes (34):
- APOA1 (apolipoprotein A1)
- APOA4 (apolipoprotein A4)
- APOA5 (apolipoprotein A5)
- APOB (apolipoprotein B)
- APOC3 (apolipoprotein C3)
- APOE (apolipoprotein E)
- CD36 (CD36 molecule (CD36 blood group))
- CEL (carboxyl ester lipase)
- CES1 (carboxylesterase 1)
- CETP (cholesteryl ester transfer protein)
- CPT1A (carnitine palmitoyltransferase 1A)
- CPT1B (carnitine palmitoyltransferase 1B)
- CPT2 (carnitine palmitoyltransferase 2)
- DGAT1 (diacylglycerol O-acyltransferase 1)
- DGAT2 (diacylglycerol O-acyltransferase 2)
- LIPA (lipase A, lysosomal acid type)
- LIPC (lipase C, hepatic type)
- LIPE (lipase E, hormone sensitive type)
- LIPF (lipase F, gastric type)
- LIPG (lipase G, endothelial type)
- LPL (lipoprotein lipase)
- MGLL (monoglyceride lipase)
- MOGAT1 (monoacylglycerol O-acyltransferase 1)
- MOGAT2 (monoacylglycerol O-acyltransferase 2)
- MOGAT3 (monoacylglycerol O-acyltransferase 3)
- MTTP (microsomal triglyceride transfer protein)
- P4HB (prolyl 4-hydroxylase subunit beta)
- PLB1 (phospholipase B1)
- PNLIP (pancreatic lipase)
- PNLIPRP1 (pancreatic lipase related protein 1)
- PNLIPRP2 (pancreatic lipase related protein 2 (gene/pseudogene))
- PNPLA3 (patatin like domain 3, 1-acylglycerol-3-phosphate O-acyltransferase)
- PNPLA4 (patatin like domain 4, phospholipase and triacylglycerol lipase)
- SLC27A1 (solute carrier family 27 member 1)
